regulation of gene expression
Bos taurus, Gene Ontology annotations

Any process that modulates the frequency, rate or extent of gene expression. Gene expression is the process in which a gene's coding sequence is converted into a mature gene product (protein or RNA).

Identifier: GO:0010468
Parent terms: is a regulation of macromolecule biosynthetic process
Regulates: regulates gene expression
Child terms with annotated genes: regulation of cytokine production (379); pre-B cell allelic exclusion (2); regulation of production of molecular mediator of immune response (77); regulation of DNA-templated transcription (2276); post-transcriptional regulation of gene expression (606); positive regulation of gene expression (597); negative regulation of gene expression (857); signal transduction involved in regulation of gene expression (3); regulation of heterochromatin formation (8); circadian regulation of gene expression (43); epigenetic regulation of gene expression (171); regulation of RNA splicing (107); regulation of post-transcriptional gene silencing (24); regulation of gene silencing by regulatory ncRNA (27); regulation of mRNA catabolic process (122); regulation of mitochondrial gene expression (23); regulation of oxytocin production (1); negative regulation of transcription initiation-coupled chromatin remodeling (2); regulation of protein maturation (29); regulation of rRNA processing (15); regulation of tRNA processing (2)
Aspect: biological process
Further genes annotated only to more specific terms: 3314
Evidence codes: IBA biological aspect of ancestor; IEA electronic annotation; ISS sequence or structural similarity

Genes annotated directly (3):
- ID2 (inhibitor of DNA binding 2): acts upstream of negative effect, ISS
- INSM1 (INSM transcriptional repressor 1): involved in, ISS; IEA
- TGFBR1 (transforming growth factor beta receptor 1): involved in, ISS

Genes annotated directly: involved in, IBA (40):
- ADNP (activity dependent neuroprotector homeobox)
- ANKRA2 (ankyrin repeat family A member 2)
- C1D (C1D nuclear receptor corepressor)
- CGGBP1 (CGG triplet repeat binding protein 1)
- CHD6 (chromodomain helicase DNA binding protein 6)
- CHD7 (chromodomain helicase DNA binding protein 7)
- DHH (desert hedgehog signaling molecule)
- E1BKE6
- G3X6E4
- G3X834
- G5E5K7
- HMG20B (high mobility group 20B)
- IHH (Indian hedgehog signaling molecule)
- KDM4A (lysine demethylase 4A)
- KDM4B (lysine demethylase 4B)
- KDM6B (lysine demethylase 6B)
- LOC101906318 (SRA stem-loop-interacting RNA-binding protein, mitochondrial)
- LOC516599 (tripartite motif-containing protein 5)
- LOC520034 (tripartite motif-containing protein 64)
- LOC524768 (lysine-specific demethylase 4D)
- LOC533921 (SWI/SNF-related matrix-associated actin-dependent regulator of chromatin subfamily E member 1-related)
- LOC786377 (tripartite motif-containing protein 64)
- NFKBIZ (NFKB inhibitor zeta)
- PRDM12 (PR/SET domain 12)
- PRDM13 (PR/SET domain 13)
- PRDM6 (PR/SET domain 6)
- SHH (sonic hedgehog signaling molecule)
- TARDBP (TAR DNA binding protein)
- TRIM11 (tripartite motif containing 11)
- TRIM17 (tripartite motif containing 17)
- TRIM21 (tripartite motif containing 21)
- TRIM39 (tripartite motif containing 39)
- TRIM4 (tripartite motif containing 4)
- TRIM44 (tripartite motif containing 44)
- TRIM5 (tripartite motif containing 5)
- TRIM58 (tripartite motif containing 58)
- TRIM64 (tripartite motif containing 64)
- TRIM68 (tripartite motif containing 68)
- YBX1 (Y-box binding protein 1)
- YBX2 (Y-box binding protein 2)

Genes annotated directly: involved in, IEA (141):
KAT2A, CBX5, LOC101904753, ZNF512B, A0ABI0NSG4, IL23A, TCF19, ZNF512, AFF4, CRKL, NR1D1, MDFI, TSHZ3, MEGF8, DDX21, LRRK2, NIPBL, PEG3, GLI2, CD40, TET3, DNMT3B, FGFR4, TRIB1, DNMT3L,
ANKRD2, AFF3, TFDP1, TAPBP, IL17F, ROCK1, IL17A, POU1F1, A0A3Q1LTV2, ZBTB16, TTC21B, ZNF142, SNIP1, DOT1L, TXK, DNMT3A, AFF2, CBX1, TET1, USP16, RBL1, PIAS4, A0ABI0P3J6, ATM, RORA,
PHOX2B, KDM8, RORC, BEND6, ZNF197, CBX3, EIF1B, TNFRSF1A, GLI3, CUL3, TNFRSF11A, EXOSC10, HNRNPU, SAV1, JMJD4, ZC3H12A, ATP1B1, PTPRC, MC1R, EXOSC3, SETD2, PKP3, TTC5, IGF1, ABL1,
NFKBIL1, IRAK1, DAXX, CIAO3, CLOCK, GLI1, TSHZ2, PCGF5, LOC618289, PRMT6, MET, METTL23, BMI1, NOTCH4, MCPH1, TSHZ1, MDFIC2, WNT3A, SRPK2, PDGFB, LOC100140695, STX3, A0AAA9TE47, STOX1, PROX1,
SRCAP, LRPPRC, KAT2B, CD40LG, KMT2E, NPAS2, MDM2, LOC618456, REL, VHL, ASH2L, HMGA2, A0AAA9SKG6, EIF1, ACVR1B, NUCLEOLIN, RORB, RIPK3, TENT2, PCBP4, NELL1, UPF1, NFKB1, A0A3Q1LMY1, RELA,
TRIM32, INSR, ZNF683, TFDP2, TET2, ZNF445, LOC100140788, RBM23, MDFIC, LOC112442366, TNRC6C, RELB, RBM39, AFF1, HMGA1, BAP1

Genes annotated directly: involved in, IBA; IEA (4):
CAVIN4, HNRNPAB, CRIP1, TRIM38

Genes annotated directly: involved in, IEA; ISS (4):
- CDH1 (cadherin 1)
- HIF1A (hypoxia inducible factor 1 subunit alpha)
- HRG (histidine rich glycoprotein)
- MARF1 (meiosis regulator and mRNA stability factor 1)

Complexes and other annotated entities (14):
- sRNA (ENSBTAG00000054858.1): involved in, IEA
- sRNA (ENSBTAG00000049988.1): involved in, IEA
- sRNA (ENSBTAG00000054393.1): involved in, IEA
- sRNA (ENSBTAG00000052524.1): involved in, IEA
- sRNA (ENSBTAG00000049768.1): involved in, IEA
- sRNA (ENSBTAG00000050970.1): involved in, IEA
- sRNA (ENSBTAG00000050613.1): involved in, IEA
- sRNA (ENSBTAG00000053106.1): involved in, IEA
- sRNA (ENSBTAG00000048475.1): involved in, IEA
- sRNA (ENSBTAG00000053852.1): involved in, IEA
- sRNA (ENSBTAG00000051516.1): involved in, IEA
- sRNA (ENSBTAG00000049644.1): involved in, IEA
- sRNA (ENSBTAG00000051329.1): involved in, IEA
- sRNA (ENSBTAG00000049088.1): involved in, IEA
